# larval peripheral nervous system

Organism: Drosophila melanogaster
Source: FlyBase phenotype annotations (phenotypic class, or the anatomical structure affected)
Further genes annotated only to more specific terms: 436

Peripheral nervous system of the embryo or larva.

Genes whose perturbation gives this phenotype (16):
- aqz (aaquetzalli): aqz<CB03335> PMID:29942698
- da (daughterless): da<10> (embryonic stage) PMID:26621827
- Delta (delta): Delta<RevF10> (germline clone) PMID:9169848; Delta<RevF10> PMID:9169848
- egh (egghead): egh<62d18> (third instar larval stage) PMID:22493273; egh<7> (third instar larval stage) PMID:22493273
- en (engrailed): en<C> PMID:8812058
- fray (frayed): fray<r3> PMID:11163267; fray<r2> PMID:11163267; fray<07551> PMID:11163267; 1 more
- GlcAT-P (Glucuronyltransferase P): GlcAT-P<brv1> PMID:22132223
- N (Notch): N<55e11> (germline clone) PMID:9169848
- olf413 (olf413): olf413<MI02014-TG4.0> (embryonic stage) PMID:38326892; olf413<SG1.1> (embryonic stage) PMID:38326892
- Pex5 (Peroxin 5): Pex5<MI06050> (embryonic stage 15) PMID:30389805
- pk (prickle): pk<sple-1> (embryonic stage) PMID:21276947
- Ptr (Patched-related): Ptr<23C> (embryonic stage) PMID:36081658
- Rab2 (Rab2): Rab2<Δ1> (larval stage) PMID:33852866
- Sce (Sex combs extra): Sce<I48A.gen> (embryonic stage, maternal effect) PMID:26178786
- Tb (Tubby): Tb<1> PMID:22132223
- tilF: tilF<1> PMID:8011334; tilF<1>

Identifier: FBbt:00005893
Synonyms: embryonic/larval peripheral nervous system; embryonic/larval PNS; larval PNS
Parent terms: is a peripheral nervous system; part of larval nervous system
Child terms with annotated genes: larval intersegmental nerve (90); larval intersegmental nerve sensory neuron (103); larval segmental nerve (70); larval segmental nerve sensory neuron (26); embryonic/larval neuromuscular junction (197); larval abdominal nerve (80); larval abdominal nerve sensory neuron (52); larval multidendritic neuron (161); larval PNS glial cell (4)
